# anchoring junction

Organism: Danio rerio
Source: Gene Ontology annotations
Aspect: cellular component
Evidence codes: EXP inferred from experiment; IEA electronic annotation; ISS sequence or structural similarity

A cell junction that mechanically attaches a cell (and its cytoskeleton) to neighboring cells or to the extracellular matrix.

Genes annotated directly (6):
- ctnnb1 (catenin beta 1): located in, EXP PMID:10456847; IEA
- ctnna1 (catenin alpha 1): located in, EXP PMID:10456847; EXP PMID:16319113; EXP PMID:27612508; IEA
- msna (moesin a): located in, EXP PMID:20736288; IEA
- cdh1 (cadherin 1, type 1, E-cadherin (epithelial)): located in, EXP PMID:10456847; EXP PMID:28842668; EXP PMID:29376824; IEA
- jupa (junction plakoglobin a): located in, EXP PMID:10456847; EXP PMID:29376824; IEA
- cdh2 (cadherin 2, type 1, N-cadherin (neuronal)): located in, EXP PMID:10456847; IEA

Genes annotated directly: located in, ISS; IEA (16):
- dnmbp (dynamin binding protein)
- scrib (scribble planar cell polarity protein)
- ccdc88c (coiled-coil and HOOK domain protein 88C)
- src (SRC proto-oncogene, non-receptor tyrosine kinase)
- ada (adenosine deaminase)
- gja1b (gap junction protein alpha 1b)
- jam3b (junctional adhesion molecule 3b)
- amotl2a (angiomotin like 2a)
- amotl2b (angiomotin like 2b)
- dlg1a (discs large MAGUK scaffold protein 1a)
- lcp1 (lymphocyte cytosolic protein 1 (L-plastin))
- dstyk (dual serine/threonine and tyrosine protein kinase)
- sdccag8 (SHH signaling and ciliogenesis regulator sdccag8)
- pkp2 (plakophilin 2)
- tek (TEK tyrosine kinase, endothelial)
- yes1 (YES proto-oncogene 1, Src family tyrosine kinase)

Genes annotated directly: located in, IEA (50):
- sorbs1 (sorbin and SH3 domain containing 1)
- snta1 (syntrophin, alpha 1)
- lin7a (lin-7 cell polarity scaffold A)
- kdr (kinase insert domain receptor (a type III receptor tyrosine kinase))
- ptprub (protein tyrosine phosphatase receptor type Ub)
- pkp1a (plakophilin 1a)
- rapgef2b (Rap guanine nucleotide exchange factor 2b)
- sorbs2a (sorbin and SH3 domain containing 2a)
- pcdh12 (protocadherin 12)
- arhgap25 (Rho GTPase activating protein 25)
- evpla (envoplakin a)
- lpp (LIM domain containing preferred translocation partner in lipoma)
- trip6 (thyroid hormone receptor interactor 6)
- rapgef2a (Rap guanine nucleotide exchange factor 2a)
- hmcn1 (hemicentin 1)
- ptprua (protein tyrosine phosphatase receptor type Ua)
- arhgap21a (Rho GTPase activating protein 21a)
- pkp1b (plakophilin 1b)
- pkp3b (plakophilin 3b)
- arhgap21b (Rho GTPase activating protein 21b)
- adgrl3.1 (adhesion G protein-coupled receptor L3.1)
- prx (periaxin)
- rap1b (RAP1B, member of RAS oncogene family)
- heg1 (heart development protein with EGF like domains 1)
- pecam1a (platelet and endothelial cell adhesion molecule 1a)
- arhgap24 (Rho GTPase activating protein 24)
- sorbs2b (sorbin and SH3 domain containing 2b)
- fer (fer tyrosine kinase)
- xirp2a (xin actin binding repeat containing 2a)
- eppk1 (epiplakin 1)
- epb41l4b (erythrocyte membrane protein band 4.1 like 4B)
- cops3 (COP9 signalosome subunit 3)
- amotl1 (angiomotin like 1)
- cd2ap (CD2 associated protein)
- pacsin2 (protein kinase C and casein kinase substrate in neurons 2)
- sorbs3 (sorbin and SH3 domain containing 3)
- krit1 (KRIT1 ankyrin repeat containing)
- ctnnd2a (catenin delta 2a)
- dbn1 (drebrin 1)
- pkp4 (plakophilin 4)
- lin7b (lin-7 cell polarity scaffold B)
- amot (angiomotin)
- sntb2 (syntrophin, beta 2)
- xirp2b (xin actin binding repeat containing 2b)
- cd99l2 (CD99 molecule like 2)
- si:ch211-176g13.8 (si:ch211-176g13.8)
- arhgef38 (Rho guanine nucleotide exchange factor 38)
- kcnd2 (potassium voltage-gated channel subfamily D member 2)
- ctnnd2b (catenin delta 2b)
- pkn2b (protein kinase N2b)

Further genes annotated to more specific terms (288):
actb2, add1, afdna, afdnb, ahi1, ajap1, ajm1, ajuba, ambra1a, ambra1b, arhgap17a, arhgap17b, arhgef2a, arvcfa, arvcfb, asap3, atat1, bcar1, bloc1s6, cass4, cav1, ccdc85a, ccdc85al, ccdc85b, ccdc85ca,
ccdc85cb, cdh11, cdh12a, cdh12b, cdh15, cdh24a, cdh24b, cdh26.1, cdh28, cdh31, cdh5, cdh7a, cdh8, cdhr5-rs, cdhr5a, cdhr5b, celsr1a, celsr1b, celsr3, cgna, cgnb, cldn10b, cldn10d, cldn10e, cldn10l2,
cldn15la, cldn15lb, cldn18, cldn19, cldn2, cldn20, cldn23.1, cldn23.2, cldn23l, cldn26, cldn28, cldn31, cldn34a, cldn35, cldn5b, cldn5c, cldn7a, cldn7b, cldna, cldnd, cldnf, cldng, cldnj, cntnap1, cntnap2a,
col17a1a, cpne1, cpne3, ctnna2, ctnnd1, cttn, cxadr, dchs1a, desma, dixdc1a, dixdc1b, dlc1, dsc2l, dsg2.1, dsg2.2, dsg2l, dspa, dspb, dst, enah, epb41l5, erbin, evla, evplb, f11r.1,
fat1a, fat1b, fat2, fat3a, fat3b, fermt1, fermt2, fermt3a, fermt3b, flii, flrt3, focad, frmd4a, frmd4ba, frmd4bb, frmd5a, frmd5b, frs2a, frs2b, gak, gja10a, gja10b, gja12.1, gja12.2, gja13.2,
gja1a, gja3, gja5a, gja8a, gjb1a, gjb1b, gjb9a, gjb9b, gjc1, gjc4a.2, gjc4b, gjd1b, gjd2b, gjd4, gjd6, gje1a, gjz1, itgb1a, itgb2, itgb5, itgb6, jam2b, jam3a, jcada, jcadb,
jupb, kcna5, kifc3, kirrel1a, kirrel1b, kirrel2, kirrel3b, klhl24a, lims1, lims2, lpxn, lrrc7, lsr, magi1a, magi1b, magi2a, magi2b, magi3a, magi3b, marveld2a, marveld2b, mlc1, mpp2b, mpp4a, mpp7a,
msnb, nectin1a, nectin1b, nectin3a, nectin3b, nectin4b, nox4, nrp1a, ocln1, oclna, oclnb, palld, pals1a, pals1b, pals2b, panx1b, pard3aa, pard3ab, pard3ba, pard3bb, patj, pdlim2, pdlim3b, pdlim7, pdzd11,
peak1, perp, pgm5, pknox2, pleca, plecb, plekha7a, pnn, popdc1, popdc2, ppl, ppp1r13ba, ppp1r13bb, prkci, ptk2ab, ptk2ba, ptpra, pvrl2l, pxna, pxnb, rab13, radil2a, radil2b, sdc4, shroom1,
shroom2a, shroom4, si:cabz01074946.1, si:ch1073-220m6.1, si:ch211-141e20.2, si:ch211-149e23.4, si:ch211-186j3.6, si:ch211-195o20.7, si:ch211-214p13.3, si:ch211-222f23.6, si:ch211-236d3.4, si:ch211-247j9.1, si:ch211-250n8.1, si:ch211-257p13.3, si:ch73-22o12.1, si:ch73-61d6.3, si:ch73-74h11.1, si:dkey-11f4.20, si:dkey-22o22.2, si:dkey-30c15.12, si:dkey-91f15.8, si:dkey-92j12.5, sirt2, specc1, specc1la,
specc1lb, ssx2ipa, tbcd, tes, tjp1a, tjp1b, tjp2a, tjp2b, tjp3, tln1, tln2a, tln2b, tmem204, tmem47, tnk2a, tnk2b, tns1a, tns1b, tns2a, tns2b, tns3.2, tp53bp2b, tspan33a, tspan33b, usp53b,
vapa, vapal, vaspb, vezt, wasf1, wnk4b, wtip, xirp1, yap1, zgc:158345, zgc:172136, zmp:0000000625, zyx

Identifier: GO:0070161
Synonyms: anchoring cell junction
Parent terms: is a cell junction
Child terms with annotated genes: cell-cell junction (255); cell-substrate junction (67)
